# spondyloepiphyseal dysplasia Kondo-Fu type

Organism: Mus musculus
Source: Alliance of Genome Resources disease annotations
Evidence codes: IEA electronic annotation

A spondyloepiphyseal dysplasia that has material basis in homozygous or compound heterozygous mutation in the MBTPS1 gene on chromosome 16q23.3-q24.1.

Associated genes (1):
- Mbtps1 (membrane-bound transcription factor peptidase, site 1): implicated via orthology, IEA based on MBTPS1 (Hsa)

Identifier: DOID:0112283
Synonyms: MBTPS1-RELATED CONDITION; SEDKF; SED with elevated blood lysosomal enzymes
Parent terms: is a autosomal recessive disease; is a spondyloepiphyseal dysplasia
